Organism: Homo sapiens
Source: Harmonizome dataset GeneRIF Biological Term Annotations
Set type: biological term
Association: gene-biological term associations from literature-supported statements describing functions of genes
Measurement: association by literature curation

Genes (71):
ADIPOQ, AGRP, APLN, ARG2, ARVCF, BDNF, CCK, CLOCK, COMT, CRHR1, DKK1, DLK1, DPP4, DRD2, DRD4, EPHX2, ESR1, FABP4, FGF21, FTO, GCG, GHRL, GHSR, GPR55, HCRT,
HRH1, HTR1D, HTR2A, HTR2C, IAPP, IFNG, IL6, IL6R, IL6ST, INHBB, ITLN1, LEP, LEPR, MAOA, MBOAT4, MC3R, NAMPT, NFKB1, NPY, NR3C1, NTRK2, OPRD1, OXT, OXTR, POMC,
PRL, PYY, QRFP, RARRES2, RETN, S100B, SHBG, SLC6A2, SLC6A4, SOST, THPO, TNF, TNFRSF11A, TNFRSF11B, TNFRSF1A, TNFRSF1B, TNFSF11, TPH2, UCP2, UCP3, VGLL4

Gene set: anorexia
A lack or loss of appetite for food (as a medical condition). (Human Phenotype Ontology, HP_0002039)
